# positive regulation of tumor necrosis factor-mediated signaling pathway

Organism: Homo sapiens
Source: Gene Ontology annotations
Aspect: biological process
Evidence codes: IBA biological aspect of ancestor; IDA direct assay; IEA electronic annotation; IGI genetic interaction; IMP mutant phenotype; ISS sequence or structural similarity

Any process that activates or increases the frequency, rate or extent of tumor necrosis factor-mediated signaling pathway.

Genes annotated directly (17):
- UBE2K (ubiquitin conjugating enzyme E2 K): involved in, IMP PMID:26707646
- CASP4 (caspase 4): involved in, IDA PMID:16920334
- ADAM17 (ADAM metallopeptidase domain 17): involved in, IDA (has input TNF) PMID:18355445; IMP (occurs in endothelial cell of umbilical vein) PMID:24813629
- CASP1 (caspase 1): involved in, IMP PMID:16920334
- MMP8 (matrix metallopeptidase 8): involved in, IEA; ISS (occurs in microglial cell; part of positive regulation of neuroinflammatory response) PMID:25049354
- ADAM10 (ADAM metallopeptidase domain 10): involved in, IDA (has input TNF) PMID:18355445
- LAPTM5 (lysosomal protein transmembrane 5): involved in, IEA; ISS PMID:8661146
- TRIM32 (tripartite motif containing 32): involved in, IBA
- HSPA1B (heat shock protein family A (Hsp70) member 1B): involved in, IMP PMID:24790089; IEA
- NRDC (nardilysin convertase): acts upstream of, IDA (has input TNF) PMID:18355445
- RIPK1 (receptor interacting serine/threonine kinase 1): involved in, IEA
- CDK5R1 (cyclin dependent kinase 5 regulatory subunit 1): involved in, IDA (occurs in microglial cell; has input CD40) PMID:29020624
- CPNE1 (copine 1): involved in, IMP PMID:14674885; IBA
- TRAF2 (TNF receptor associated factor 2): involved in, IEA
- HSPA1A (heat shock protein family A (Hsp70) member 1A): involved in, IMP PMID:24790089; IEA
- PRKN (parkin RBR E3 ubiquitin protein ligase): involved in, IDA PMID:23453807
- MIR1246 (microRNA 1246): acts upstream of, IGI with TNF (part of positive regulation of gene expression) PMID:28159925

Identifier: GO:1903265
Synonyms: positive regulation of tumor necrosis factor-mediated signalling pathway; up regulation of tumor necrosis factor-mediated signaling pathway; up regulation of tumor necrosis factor-mediated signalling pathway; up-regulation of tumor necrosis factor-mediated signaling pathway; up-regulation of tumor necrosis factor-mediated signalling pathway; upregulation of tumor necrosis factor-mediated signaling pathway
Parent terms: is a positive regulation of cytokine-mediated signaling pathway; is a regulation of tumor necrosis factor-mediated signaling pathway
Regulates: positively regulates tumor necrosis factor-mediated signaling pathway
